microRNA set: NMNAT2
Species: Homo sapiens
Database: miEAA, miRTarBase mature

microRNAs (50):
hsa-miR-122-5p, hsa-miR-1224-5p, hsa-miR-1255a, hsa-miR-1255b-5p, hsa-miR-1275, hsa-miR-1304-5p, hsa-miR-223-3p, hsa-miR-328-5p, hsa-miR-342-5p, hsa-miR-3915, hsa-miR-3960, hsa-miR-4260, hsa-miR-4278, hsa-miR-4328, hsa-miR-4455, hsa-miR-4466, hsa-miR-450a-2-3p, hsa-miR-4664-5p, hsa-miR-4665-5p, hsa-miR-4689, hsa-miR-4697-3p, hsa-miR-4716-3p, hsa-miR-5089-3p, hsa-miR-5572, hsa-miR-574-5p,
hsa-miR-592, hsa-miR-597-5p, hsa-miR-615-3p, hsa-miR-6716-5p, hsa-miR-6717-5p, hsa-miR-6732-5p, hsa-miR-6740-5p, hsa-miR-6744-5p, hsa-miR-675-5p, hsa-miR-6751-5p, hsa-miR-6752-5p, hsa-miR-6794-5p, hsa-miR-6795-5p, hsa-miR-6803-5p, hsa-miR-6805-5p, hsa-miR-6835-5p, hsa-miR-6842-5p, hsa-miR-6858-5p, hsa-miR-6867-5p, hsa-miR-6885-5p, hsa-miR-6887-5p, hsa-miR-7109-5p, hsa-miR-7110-5p, hsa-miR-8072, hsa-miR-9-5p
